Organism: Homo sapiens
Source: DSigDB
Evidence: kinase inhibitor profiling, Roche panel

Targets (1):
- GSK3B (glycogen synthase kinase 3 beta): Ki 6.30957 nM

Compound: Kinome_1097
